# protein localization to actin cytoskeleton

Organism: Homo sapiens
Source: Gene Ontology annotations
Aspect: biological process
Evidence codes: IBA biological aspect of ancestor; IEA electronic annotation

A process in which a protein is transported to, or maintained in, the location of an actin cytoskeleton.

Genes annotated directly (1):
- PPP1R9B (protein phosphatase 1 regulatory subunit 9B): involved in, IEA

Genes annotated directly: involved in, IBA (4):
- LUZP1 (leucine zipper protein 1)
- FILIP1 (filamin A interacting protein 1)
- FILIP1L (filamin A interacting protein 1 like)
- CTTNBP2NL (CTTNBP2 N-terminal like)

Further genes annotated to more specific terms (2):
- ANKS4B (ankyrin repeat and sterile alpha motif domain containing 4B)
- USH1C (USH1 protein network component harmonin)

Identifier: GO:1903119
Synonyms: protein localisation in actin cytoskeleton; protein localisation to actin cytoskeleton; protein localization in actin cytoskeleton
Parent terms: is a protein localization to cytoskeleton
Child terms with annotated genes: protein localization to microvillus (2)
